Organism: Homo sapiens
Source: Harmonizome dataset DisGeNET Gene-Disease Associations
Set type: disease
Association: gene-disease associations curated from genetic association studies
Measurement: genetic association by data aggregation from genome-wide association and other genetic association studies

Genes (116):
- ACACA (acetyl-CoA carboxylase alpha)
- ACTA2 (actin alpha 2, smooth muscle)
- ADIPOQ (adiponectin, C1Q and collagen domain containing)
- AIRE (autoimmune regulator)
- ALMS1 (ALMS1 centrosome and basal body associated protein)
- AMH (anti-Mullerian hormone)
- AR (androgen receptor)
- ATAD1 (ATPase family AAA domain containing 1)
- ATOX1 (antioxidant 1 copper chaperone)
- ATP7A (ATPase copper transporting alpha)
- BMS1 (BMS1 ribosome biogenesis factor)
- C4B (complement C4B (Chido/Rodgers blood group))
- CASP3 (caspase 3)
- CAT (catalase)
- CCHCR1 (coiled-coil alpha-helical rod protein 1)
- CCS (copper chaperone for superoxide dismutase)
- CDKN2A (cyclin dependent kinase inhibitor 2A)
- CFC1 (cryptic, EGF-CFC family member 1)
- CHP1 (calcineurin like EF-hand protein 1)
- CHST3 (carbohydrate sulfotransferase 3)
- COMMD1 (copper metabolism domain containing 1)
- COX17 (cytochrome c oxidase copper chaperone COX17)
- CP (ceruloplasmin)
- CRH (corticotropin releasing hormone)
- CXCR5 (C-X-C motif chemokine receptor 5)
- CYP11A1 (cytochrome P450 family 11 subfamily A member 1)
- CYP11B1 (cytochrome P450 family 11 subfamily B member 1)
- CYP17A1 (cytochrome P450 family 17 subfamily A member 1)
- CYP19A1 (cytochrome P450 family 19 subfamily A member 1)
- CYP21A2 (cytochrome P450 family 21 subfamily A member 2)
- CYP2B6 (cytochrome P450 family 2 subfamily B member 6)
- CYP2C19 (cytochrome P450 family 2 subfamily C member 19)
- CYP2D6 (cytochrome P450 family 2 subfamily D member 6 (gene/pseudogene))
- DCTN3 (dynactin subunit 3)
- DLAT (dihydrolipoamide S-acetyltransferase)
- DMBT1 (deleted in malignant brain tumors 1)
- DOCK11 (dedicator of cytokinesis 11)
- DYNC1H1 (dynein cytoplasmic 1 heavy chain 1)
- EIF2AK2 (eukaryotic translation initiation factor 2 alpha kinase 2)
- ERBB2 (erb-b2 receptor tyrosine kinase 2)
- ESR1 (estrogen receptor 1)
- FHIT (fragile histidine triad diadenosine triphosphatase)
- GH1 (growth hormone 1)
- GNMT (glycine N-methyltransferase)
- GPI (glucose-6-phosphate isomerase)
- GPT (glutamic--pyruvic transaminase)
- GPX1 (glutathione peroxidase 1)
- GRB7 (growth factor receptor bound protein 7)
- HAVCR2 (hepatitis A virus cellular receptor 2)
- HFE (homeostatic iron regulator)
- HGF (hepatocyte growth factor)
- HLA-A (major histocompatibility complex, class I, A)
- HLA-B (major histocompatibility complex, class I, B)
- HLA-DRB1 (major histocompatibility complex, class II, DR beta 1)
- HSD11B2 (hydroxysteroid 11-beta dehydrogenase 2)
- HSD17B3 (hydroxysteroid 17-beta dehydrogenase 3)
- HSD17B6 (hydroxysteroid 17-beta dehydrogenase 6)
- HSD3B2 (hydroxy-delta-5-steroid dehydrogenase, 3 beta- and steroid delta-isomerase 2)
- HSPB3 (heat shock protein family B (small) member 3)
- IFNA1 (interferon alpha 1)
- IFNA13 (interferon alpha 13)
- IFNA2 (interferon alpha 2)
- IFNB1 (interferon beta 1)
- IGF2 (insulin like growth factor 2)
- IL18 (interleukin 18)
- IL1B (interleukin 1 beta)
- IL1RN (interleukin 1 receptor antagonist)
- KLRC1 (killer cell lectin like receptor C1)
- KRAS (KRas proto-oncogene, GTPase)
- KRT18 (keratin 18)
- KRT19 (keratin 19)
- KRT7 (keratin 7)
- KRT8 (keratin 8)
- LEP (leptin)
- MARK1 (microtubule affinity regulating kinase 1)
- MC2R (melanocortin 2 receptor)
- MDM2 (MDM2 proto-oncogene)
- MET (MET proto-oncogene, receptor tyrosine kinase)
- MKI67 (marker of proliferation Ki-67)
- MMP13 (matrix metallopeptidase 13)
- MT1A (metallothionein 1A)
- NOTCH3 (notch receptor 3)
- NR0B1 (nuclear receptor subfamily 0 group B member 1)
- NR3C1 (nuclear receptor subfamily 3 group C member 1)
- NR3C2 (nuclear receptor subfamily 3 group C member 2)
- PAEP (progestagen associated endometrial protein)
- PCNA (proliferating cell nuclear antigen)
- PHB2 (prohibitin 2)
- POMC (proopiomelanocortin)
- POR (cytochrome p450 oxidoreductase)
- RBM45 (RNA binding motif protein 45)
- REN (renin)
- RIT2 (Ras like without CAAX 2)
- RYR1 (ryanodine receptor 1)
- SELENBP1 (selenium binding protein 1)
- SERPINA1 (serpin family A member 1)
- SERPINA3 (serpin family A member 3)
- SERPINA7 (serpin family A member 7)
- SFXN1 (sideroflexin 1)
- SHBG (sex hormone binding globulin)
- SMAD2 (SMAD family member 2)
- SOD1 (superoxide dismutase 1)
- SRY (sex determining region Y)
- STAR (steroidogenic acute regulatory protein)
- STAT1 (signal transducer and activator of transcription 1)
- STAT3 (signal transducer and activator of transcription 3)
- SULT2A1 (sulfotransferase family 2A member 1)
- TBL1XR1 (TBL1X/Y related 1)
- TGFB1 (transforming growth factor beta 1)
- TNC (tenascin C)
- TNF (tumor necrosis factor)
- TNXB (tenascin XB)
- TP53 (tumor protein p53)
- TXNRD1 (thioredoxin reductase 1)
- UROD (uroporphyrinogen decarboxylase)
- XPO1 (exportin 1)

Gene list: Chronic Active Hepatitis
Link: https://www.disgenet.org/browser/0/1/0/C0520463
